# Fech

Organism: Mus musculus
Source: miEAA, miRTarBase mature

microRNAs (18):
mmu-miR-122-5p, mmu-miR-297b-3p, mmu-miR-329-3p, mmu-miR-362-3p, mmu-miR-466a-3p, mmu-miR-466d-3p, mmu-miR-466d-5p, mmu-miR-466e-3p, mmu-miR-466f-3p, mmu-miR-466i-3p, mmu-miR-466i-5p, mmu-miR-466k, mmu-miR-466l-5p, mmu-miR-466n-3p, mmu-miR-467f, mmu-miR-467g, mmu-miR-669f-3p, mmu-miR-669m-3p
